Cardiac cells, Heart
Mus musculus, singleCellBase

Subtypes: Atrial cells; Atrial-nodal transitional cells; Atrium; Cardiac reprogramming of Thy1-positive (Thy1+) cells; Cardiac progenitors
Papers: Nkx2-5 defines a subpopulation of pacemaker cells and is essential for the physiological function of the sinoatrial node in Mouse | Using Gjd3-CreEGFP Mouse to examine atrioventricular node morphology and composition | Context-Specific Transcription Factor Functions Regulate Epigenomic and Transcriptional Dynamics during Cardiac Reprogramming | In situ transcriptome characteristics are lost following culture adaptation of adult cardiac stem cells | Identification of a multipotent Twist2-expressing cell population in the adult heart
Tissue: Heart

Markers, PMID 31320323 (2):
- Itga6 (integrin alpha 6)
- Nppa (natriuretic peptide type A)

Markers, PMID 30765799 (5):
- Gja5 (gap junction protein, alpha 5)
- Cx43
- Myl2_
- Nppa (natriuretic peptide type A)
- Gjd3 (gap junction protein, delta 3)

Markers, PMID 31320323 (15):
Etv1, Nppb, Ankrd1, Myh7, Myl2, Casq1, Smpx, Hopx, Calca, Itga6, Crip1, Nppa, Myl3, Obscn, Mest

Markers, PMID 31271750 (2):
- Ccnb1 (cyclin B1)
- Cdk1 (cyclin dependent kinase 1)

Markers, PMID 31320323 (1):
Nkx2-5

Markers, PMID 30104715 (9):
Abcg2, Alcam, Cd34, Eng, Gata4, Ly6a, Mef2c, Nkx2-5, Ptprc

Markers, PMID 30127033 (1):
- Kit (Kit proto-oncogene receptor tyrosine kinase)
